# Hearing Loss, Bilateral

Organism: Homo sapiens
Source: Harmonizome dataset CTD Gene-Disease Associations
Set type: disease
Association: gene-disease associations by manual literature curation
Measurement: association by literature curation

Genes (35):
TNF, IL10, IL6, CASP3, VEGFA, JUN, DDIT3, ATF3, CAT, BAX, IFNG, AKT1, NGF, VCAM1, CYP3A4, KRT7, BCL2, FAS, HMOX1, NPY, BTG2, CD44, CTNNB1, GADD45A, ICAM1,
CCL2, CXCL8, ABCC2, WNK1, CASP8, CD36, ABCC3, SLC12A1, SLC26A4, CLU

Link: http://ctdbase.org/detail.go?type=disease&acc=MESH:D006312
